Organism: Homo sapiens
Source: Orphanet rare diseases and associated genes

Associated genes (1):
- AIRE (autoimmune regulator): disease-causing germline mutation(s) (loss of function), PMID:22460196 PMID:23342054

Disease: Autoimmune polyendocrinopathy type 1
A rare, genetic, disease that manifests in childhood or early adolescence with a combination of chronic mucocutaneous candidiasis, hypoparathyroidism and autoimmune adrenal failure.
Identifier: ORPHA:3453
Parent terms: is a Syndromic autoimmune enteropathy; is a Syndromic genetic cataract; is a Inherited cancer-predisposing lymphoproliferative syndrome; is a Rare acquired premature ovarian failure; is a Genetic hypoparathyroidism; is a Genetic chronic primary adrenal insufficiency; is a Genetic polyendocrinopathy; is a Immunodeficiency syndrome with autoimmunity; is a Syndromic cataract; is a Rare hypoparathyroidism; is a Autoimmune polyendocrinopathy; is a Rare female infertility due to an anomaly of ovarian function
